# PMC7897327 F2

Organism: Homo sapiens
Source: Enrichr library PFOCR Pathways 2023
Set type: genes read from a pathway figure of a published paper
Resource: https://pfocr.wikipathways.org/

Genes (9):
AXIN2 BCL2 CCND1 EIF2A MAVS METTL3 MYC PTEN YTHDF2

Study: PMC7897327
